Organism: Xenopus tropicalis
Source: Xenbase phenotype annotations

Genes whose perturbation gives this phenotype (1):
- nek2l (NIMA-related kinase 2 like): morpholino injection PMID:26493400; mRNA injection PMID:26493400

Phenotype: abnormal determination of left/right symmetry in lateral plate mesoderm
An abnormality of the determination of left/right symmetry in lateral plate mesoderm.
Identifier: XPO:0133394
